Gene set: PMC8068315-NIHMS1689264-supplement-3.xlsx-2 HighSel Up-Gene
Species: Homo sapiens
Database: Enrichr library Rummagene signatures
Study: PMC8068315
Set type: gene sets mined from supplementary tables of open-access papers
Resource: https://rummagene.com/

Labelled up (50):
RPAP2, PPP1R3G, CDC42BPA, PIP5K1A, EGFR, PTPRN, MAP3K14, ACVR1B, NTRK3, PIK3R2, SGPP2, RNGTT, PIK3CG, MAST1, PPM1J, PPM1A, CDK10, INPP4A, PLPP5, PPP6C, PPP1R12A, WNK2, PPP2R5C, INPP4B, MAPK15,
PPP1R18, MTMR10, STK40, TAF1, INPP5D, CERK, PXK, PPM1H, DUSP29, STK35, TAF1L, BRDT, MAPK13, PRKCH, TNIK, MAP3K11, JAK2, RPS6KB2, BTK, IKBKE, TBK1, NME6, PLPPR3, DUSP7, MTMR4
